# proliferator-activated

Organism: Homo sapiens
Source: Harmonizome dataset Phosphosite Textmining Biological Term Annotations
Set type: biological term
Association: protein-biological term associations by occurrence of biological term in abstracts of publications describing phosphosite on protein
Measurement: association by text-mining

Genes (54):
- ACACA (acetyl-CoA carboxylase alpha)
- ACACB (acetyl-CoA carboxylase beta)
- AKT1 (AKT serine/threonine kinase 1)
- ATF1 (activating transcription factor 1)
- CCND1 (cyclin D1)
- CEBPB (CCAAT enhancer binding protein beta)
- CREB1 (cAMP responsive element binding protein 1)
- CTNNB1 (catenin beta 1)
- EGFR (epidermal growth factor receptor)
- EIF4EBP1 (eukaryotic translation initiation factor 4E binding protein 1)
- ELK1 (ETS transcription factor ELK1)
- EP300 (EP300 lysine acetyltransferase)
- FASN (fatty acid synthase)
- FOXO1 (forkhead box O1)
- GSK3A (glycogen synthase kinase 3 alpha)
- GSK3B (glycogen synthase kinase 3 beta)
- HNF4A (hepatocyte nuclear factor 4 alpha)
- IRS1 (insulin receptor substrate 1)
- LEPR (leptin receptor)
- MAP2K1 (mitogen-activated protein kinase kinase 1)
- MAP2K2 (mitogen-activated protein kinase kinase 2)
- MAPK1 (mitogen-activated protein kinase 1)
- MAPK14 (mitogen-activated protein kinase 14)
- MAPK3 (mitogen-activated protein kinase 3)
- MAPK8 (mitogen-activated protein kinase 8)
- MAPK9 (mitogen-activated protein kinase 9)
- MED1 (mediator complex subunit 1)
- NFATC4 (nuclear factor of activated T cells 4)
- NFE2L2 (NFE2 like bZIP transcription factor 2)
- NFKBIA (NFKB inhibitor alpha)
- NOS3 (nitric oxide synthase 3)
- NR1H4 (nuclear receptor subfamily 1 group H member 4)
- NR3C1 (nuclear receptor subfamily 3 group C member 1)
- PDHA1 (pyruvate dehydrogenase E1 subunit alpha 1)
- PHB1 (prohibitin 1)
- PPARA (peroxisome proliferator activated receptor alpha)
- PPARG (peroxisome proliferator activated receptor gamma)
- PPARGC1A (PPARG coactivator 1 alpha)
- PPP1R12A (protein phosphatase 1 regulatory subunit 12A)
- PRKAA1 (protein kinase AMP-activated catalytic subunit alpha 1)
- PRKAA2 (protein kinase AMP-activated catalytic subunit alpha 2)
- PTK2 (protein tyrosine kinase 2)
- PXN (paxillin)
- RELA (RELA proto-oncogene, NF-kB subunit)
- RPS6 (ribosomal protein S6)
- RPS6KA1 (ribosomal protein S6 kinase A1)
- RPS6KB1 (ribosomal protein S6 kinase B1)
- RXRA (retinoid X receptor alpha)
- SCNN1A (sodium channel epithelial 1 subunit alpha)
- SIK1 (salt inducible kinase 1)
- SRC (SRC proto-oncogene, non-receptor tyrosine kinase)
- STAT3 (signal transducer and activator of transcription 3)
- STK11 (serine/threonine kinase 11)
- TP53 (tumor protein p53)
